# Fulminant Hepatic Failure with Cerebral Edema

Organism: Homo sapiens
Source: DisGeNET, curated associations
Class: Disease or Syndrome

Associated genes (13):
- TSPO (translocator protein): score 0.30; CTD; 2 papers
- GABRA1 (gamma-aminobutyric acid type A receptor subunit alpha1): score 0.30; CTD; 1 papers
- GABRB1 (gamma-aminobutyric acid type A receptor subunit beta1): score 0.30; CTD; 1 papers
- GABRG2 (gamma-aminobutyric acid type A receptor subunit gamma2): score 0.30; CTD; 1 papers
- GC (GC vitamin D binding protein): score 0.30; CTD; 1 papers
- GLUL (glutamate-ammonia ligase): score 0.30; CTD; 1 papers
- LTA (lymphotoxin alpha): score 0.30; CTD; 1 papers
- MAOA (monoamine oxidase A): score 0.30; CTD; 3 papers
- MAOB (monoamine oxidase B): score 0.30; CTD; 1 papers
- NOS1 (nitric oxide synthase 1): score 0.30; CTD; 2 papers
- OPRM1 (opioid receptor mu 1): score 0.30; CTD; 1 papers
- PRKDC (protein kinase, DNA-activated, catalytic subunit): score 0.30; CTD; 1 papers
- TNF (tumor necrosis factor): score 0.30; CTD; 2 papers

UMLS: C0751197
